Experiment (factor, cell type, genome): ATF3 H1HESC HG19
Species: Homo sapiens
Database: ChEA3, ENCODE ChIP-seq library
Content: genes bound by the factor in one ENCODE ChIP-seq experiment

Putative targets (1267):
AASDH, AATF, ABCA17P, ABCA3, ABCB6, ABCE1, ABCF2, ABITRAM, ABT1, ACAD9, ACBD6, ACD, ACO2, ACOX3, ADAM10, ADAR, ADCK1, ADI1, ADNP2, ADPGK, ADPRS, AFF4, AGTRAP, AIDA, AKAP10,
AKT1S1, ALDH16A1, ALDH3A2, ALG1, ALS2, AMDHD2, ANAPC10, ANAPC13, ANAPC2, ANAPC5, ANGEL1, ANKRA2, ANKRD11, ANKRD12, ANKRD17, ANKS1A, ANXA6, AP1G1, AP2B1, AP2S1, AP3M2, AP4E1, AP4M1, AP5Z1, APEX1,
APH1A, APLF, APOLD1, APTX, ARAP1, ARFGEF2, ARHGAP12, ARID4A, ARL2, ARL2-SNX15, ARMCX6, ARPC5, ASB7, ASPSCR1, ATAD3A, ATAD3B, ATF1, ATF4, ATG14, ATG16L1, ATG3, ATG4B, ATG5, ATG7, ATIC,
ATOSA, ATP5F1D, ATP6V0B, ATP6V0D1, ATP6V0E1, ATP6V1C1, ATP6V1E1, ATP6V1G1, ATP6V1H, ATP9B, ATPAF2, ATRIP, ATXN1L, ATXN3, B3GALNT2, B3GALT6, BAG5, BAP1, BAX, BCAT1, BCL2L2, BCL2L2-PABPN1, BCL6, BDP1, BET1,
BET1L, BEX3, BIRC2, BLOC1S1, BLOC1S3, BLOC1S5, BLOC1S5-TXNDC5, BLTP3A, BMAL1, BMP2K, BNIP3L, BOD1, BOLA1, BPTF, BRCA1, BRMS1, BROX, BSCL2, BUB3, BUD23, BUD31, BYSL, C1D, C1QTNF2, CACYBP,
CAHM, CALR, CAMK2D, CAMLG, CAMTA1, CAPN10, CAPNS1, CARS1, CASP9, CATSPERD, CBS, CC2D1B, CCAR1, CCDC124, CCDC144BP, CCDC150, CCDC191, CCDC59, CCDC85B, CCDC86, CCDC9, CCDC90B, CCNA2, CCND2, CCNH,
CCNK, CCNT1, CCNT2, CCNYL1, CCT4, CD164, CDC42EP1, CDCA4, CDCA5, CDCA8, CDK11A, CDK11B, CDK20, CDK2AP2, CDK4, CDK7, CDK8, CEBPB, CENPK, CENPP, CENPQ, CENPW, CEP162, CEP290, CEP57L1,
CEP63, CEPT1, CFAP251, CFAP263, CHAC1, CHAF1A, CHERP, CHMP1B, CHMP4A, CHMP4B, CHPF, CIAO1, CIAO3, CIDECP1, CIPC, CLCN6, CLCN7, CLEC16A, CLN3, CLPB, CLPTM1L, CLSTN1, CLU, CMTR1, CMTR2,
CNOT1, CNOT4, CNOT7, CNPPD1, COA8, COG5, COMMD4, COMMD8, COMMD9, COMTD1, COPE, COPS8, COPZ1, COQ5, COQ7, CORO7, CORO7-PAM16, COX4I1, CPEB3, CPLX2, CRB3, CRLS1, CSTB, CTC1, CTDP1,
CTNNBL1, CTNS, CTSA, CTSD, CTU2, CUTA, CWC25, CWF19L1, CWF19L2, CYP20A1, CYP46A1, DAZAP2, DCAF13, DCTN4, DCTN5, DDIT3, DDX11L10, DDX11L2, DDX19A, DDX23, DDX28, DDX49, DDX51, DDX54, DDX55,
DENND1B, DENND6A, DEPDC1, DEPDC7, DEXI, DFFA, DHDDS, DHPS, DHRS1, DHX33, DHX35, DHX40, DLAT, DLG2, DLX2, DNAAF19, DNAI7, DNAJB11, DNAJB12, DNAJB9, DNAJC13, DNAJC16, DNAJC19, DNAJC30, DNAJC8,
DNTTIP1, DOHH, DOLK, DOLPP1, DPH3, DPH5, DPY30, DRAM2, DRC8, DTX4, DTYMK, DUS2, DUS3L, DUS4L, DUSP3, DVL2, DXO, DYM, DYNC2LI1, DYNLT2, DYRK1A, DYRK1B, DZANK1, E4F1, ECD,
EDF1, EED, EEF2, EFCAB10, EFEMP2, EFNA3, EFTUD2, EIF1, EIF1AY, EIF1B, EIF1B-AS1, EIF2A, EIF2B1, EIF2S2, EIF2S3, EIF3B, EIF3F, EIF3K, EIF4A1, EIF4B, EIF4E, EIF4G1, EIF5A2, ELAVL3, ELOVL4,
ELP1, ELP3, EMC3, EMC8, ENKUR, EPB41L4B, EPC1, EPCAM, EPRS1, ERLIN2, ERP29, ESF1, ETFDH, ETFRF1, EXOC1, EXOSC9, FAF1, FAHD1, FAM149B1, FANCD2, FASTKD4, FAU, FBLL1, FBXL18, FBXL2,
FBXL9P, FBXO10, FBXO15, FBXO45, FBXO48, FBXW7, FBXW9, FCSK, FDX2, FDXACB1, FDXR, FEM1A, FEN1, FGF11, FIBP, FKBP15, FKTN, FLCN, FNIP1, FOXRED1, FOXRED2, FUBP3, G6PC3, GABARAP, GAK,
GALNS, GALT, GAN, GARS1, GATB, GATC, GBX2, GCC1, GEMIN8, GET3, GET4, GGA2, GGCX, GGN, GHITM, GLA, GLOD4, GLYR1, GMFB, GMPPB, GNB2, GNG3, GNL3, GNPTG, GNS,
GOLGA1, GOLGA7, GPALPP1, GPAM, GPKOW, GPRASP3, GPX1, GRK4, GRN, GTF2H1, GTF2H3, GTPBP10, GUF1, GUSB, H2AZ1, HACL2, HAGH, HAUS2, HAUS5, HAUS7, HAX1, HBP1, HBS1L, HCFC1R1, HCFC2,
HDAC4, HDLBP, HELQ, HEMK2, HERPUD1, HES4, HEXA, HINFP, HINT3, HMGN2, HMGXB3, HMOX1, HNRNPH2, HOOK2, HOTAIRM1, HOXA1, HOXA4, HOXA7, HOXA9, HOXB7, HOXC13, HOXC9, HOXD1, HOXD10, HPS1,
HPS3, HPS4, HPS5, HSD11B1L, HSD17B14, HSPBAP1, HSPD1, HSPE1, HSPE1-MOB4, IARS1, ICE2, IDH3B, IFRD2, IFT172, IFT74, IGF2R, ILF3, IMPDH2, INTS1, IP6K1, IPO11, IPO13, IPO7, IQCC, IRAG1-AS1,
IRF9, IRGQ, ISG20, ISG20L2, ISY1, ISY1-RAB43, ITFG1, ITFG2, KAT5, KAT6A, KAT7, KBTBD6, KDM4C, KHDRBS1, KIAA0513, KIAA1143, KIAA2013, KIF15, KIF1A, KIFBP, KIFC2, KLC1, KLC4, KLHDC4, KLHDC9,
KLHL12, KLHL28, KLHL7, KMT2A, KNL1, KPTN, LACTB2, LAMP1, LAMTOR1, LAMTOR5, LANCL2, LARP7, LEO1, LIAS, LIN54, LINC-PINT, LINC00273, LINC00652, LINGO1, LINS1, LMF2, LMNB1, LMTK2, LNPK, LONP1,
LPIN2, LPXN, LRIG2, LRRC37A3, LRRC40, LRRC57, LSM11, LYST, LZTFL1, MAFG, MAGI2, MAGI2-AS3, MAGOH, MAGOHB, MAL2, MAN1B1, MAP2K1, MAP3K13, MAP3K7, MAP4K1, MAPK3, MAPKAPK5, MAPRE1, MARCHF5, MARCHF8,
MARS1, MARVELD2, MAX, MBD6, MBTD1, MCF2L2, MCM2, MCM7, MCOLN1, MCRIP1, MDN1, MECR, MED13, MED20, MED27, MED28, MED6, MED9, MEGF9, METTL25B, METTL4, MFN2, MFSD1, MFSD11, MGA,
MIB2, MIEN1, MILIP, MIMS1, MIPEP, MIR1236, MIR1282, MIR148A, MIR3651, MIR3917, MIR3928, MIR4453, MIR4453HG, MIR4727, MIR4738, MIR561, MIR564, MIR611, MIR632, MIR636, MIR663A, MIS18A, MKLN1, MKX, MLX,
MMS19, MMUT, MOB2, MORC2, MRFAP1, MRFAP1L1, MRM3, MRPL15, MRPL2, MRPL36, MRPL4, MRPL49, MRPL55, MRPS17, MRPS18C, MRPS2, MRRF, MTCH1, MTCH2, MTHFD1L, MTHFR, MTHFSD, MTTP, MYL12A, MYO9A,
MZF1, N4BP1, NAA30, NAA40, NAF1, NAGLU, NAGPA, NAPA, NARF, NARS1, NAT10, NBR2, NCAPH2, NCBP2, NCOA3, NCOA5, NCOA6, NDC80, NDOR1, NDUFA3, NDUFB6, NDUFS5, NDUFS6, NDUFV1, NEK2,
NELFA, NEU1, NEURL2, NEURL4, NFIB, NFKBIB, NFS1, NFX1, NIPA2, NOAZFP, NOC4L, NOL10, NOL8, NOLC1, NOP10, NOP14, NPHP1, NPM3, NPTN, NPY1R, NRAS, NRDC, NSMCE2, NSUN6, NTHL1,
NTMT1, NUAK2, NUCLEOLIN, NUDCD3, NUDT9, NUFIP1, NUP153, NUP155, NUP188, NUP214, NUP42, NUP98, NXF1, OGDH, OR2A14, ORAI1, ORMDL3, OSBPL8, OSCAR, OSGEP, OTUD3, OXNAD1, P4HB, PABIR1, PACRG,
PACRGL, PAFAH2, PAK1, PAK1IP1, PALB2, PANK3, PARD6A, PBRM1, PCED1A, PCOTH, PDAP1, PDCD6, PDCD6IP, PDSS2, PDX1, PEF1, PELP1, PEPD, PES1, PET117, PEX10, PFAS, PGAP2, PGBD4, PHC3,
PHF5A, PHF7, PHKB, PHKG2, PI4KA, PICALM, PIGG, PIGK, PIGU, PIH1D1, PINK1, PINX1, PIP4P1, PIP5K1A, PKDCC, PKN2, PLA2G4C, PLA2G6, PLAA, PLBD2, PLD3, PLEKHH3, PLIN2, PLS3, POC1A,
POLA1, POLDIP2, POLR1F, POLR3A, POLR3F, POP1, POP4, PPAN, PPAN-P2RY11, PPCS, PPHLN1, PPIG, PPIL4, PPM1H, PPP1R12B, PPP1R12C, PPP1R15B, PPP1R27, PPP1R3C, PPP1R3D, PPP2R3B, PPP2R5B, PPP4R3A, PPP5C, PPWD1,
PRDX6, PRELID1, PRKCE, PRKN, PRKRIP1, PRMT3, PRPF3, PRPF31, PRPF39, PRPF6, PRPSAP2, PRR14, PRRC2C, PRRT1, PRSS50, PSKH1, PSMA3-AS1, PSMB2, PSMB6, PSME3, PSTK, PTBP1, PTCH1, PTPDC1, PTPN11,
PTPRS, PUM3, PURB, PWP1, PYCR1, QKI, QTRT1, QTRT2, RAB1A, RAB21, RAB24, RAB29, RAB39B, RAB3GAP2, RAB7A, RAB8B, RABEP1, RAD18, RAD23A, RAD50, RAD52, RAD9A, RAET1K, RALBP1, RALGAPA1,
RANBP1, RANBP2, RANBP6, RBM15B, RBM17, RBM18, RBM22, RBM23, RBM33, RBM42, RCAN1, RCBTB1, RCCD1, RECQL5, RELB, RETREG2, REV1, RFC1, RFT1, RGL1, RGL2, RHOF, RIC8A, RIDA, RIOK2,
RLF, RMDN3, RMND1, RNASEH1, RNASEH1-DT, RNASEH2A, RNASEK, RND2, RNF139, RNF141, RNF166, RNF185, RNF7, RNFT2, RNH1, RNLS, RNMT, RNPS1, ROMO1, RPIA, RPL13A, RPL13AP5, RPL18, RPL19, RPL23,
RPL24, RPL41, RPL8, RPL9, RPLP2, RPN1, RPP14, RPRD1B, RPS16, RPS29, RPS3, RPS6KB2, RPS8, RPUSD4, RRAGB, RRAGC, RRAS, RRM1, RRP1, RSPH6A, RUSC1-AS1, S100PBP, SAE1, SAMD10, SAP30BP,
SC5D, SCAF1, SCAF11, SCAMP3, SCARNA16, SCFD2, SCLT1, SCPEP1, SDF4, SEC11C, SEC14L1, SEC16A, SECISBP2, SENP3, SENP3-EIF4A1, SENP5, SEPTIN2, SEPTIN7P2, SERP1, SESN1, SETD3, SF3B1, SF3B5, SFR1, SGO1,
SGTA, SH3GL1, SHPK, SIK3, SIRAL1, SIRT1, SIRT2, SIVA1, SKAP2, SLC16A13, SLC25A13, SLC25A16, SLC25A32, SLC25A38, SLC25A46, SLC25A51, SLC25A53, SLC25A6, SLC26A2, SLC31A1, SLC31A2, SLC33A1, SLC35A5, SLC35B2, SLC35E1,
SLC35F5, SLC36A1, SLC37A3, SLC38A2, SLC38A6, SLC38A7, SLC39A14, SLC49A4, SLC60A2, SLC61A1, SLC68A1, SLC7A11, SLC9B1, SLFN12, SMARCAD1, SMCR8, SMNDC1, SMU1, SNAP29, SNHG20, SNHG7, SNORA17A, SNORA17B, SNORA21, SNORA50C,
SNORA52, SNORA84, SNORD104, SNORD105, SNORD15A, SNORD46, SNORD55, SNRNP48, SNRPA, SNRPC, SNX16, SOCS5, SPATA2L, SPHK2, SPNS1, SPOCD1, SPPL3, SPRED3, SPRYD4, SPTLC1, SRBD1, SRPRA, SRRD, SRSF11, SRSF2,
SSNA1, SSR3, SSU72, ST13, STK25, STK40, STMN1, STRADB, STX18, STX18-AS1, STX4, SUB1, SUMF1, SUPT16H, SUPV3L1, SYNGAP1, SYNPO2, SYNRG, SYT13, TAC1, TADA1, TAF11, TAF5, TAF6L, TARS1,
TBC1D17, TBC1D22A, TBCCD1, TBCEL, TBK1, TBL1X, TBL3, TCF3, TCN2, TDG, TEX10, TFIP11, TFPT, TGDS, THAP11, THAP4, THAP5, THAP8, THNSL1, THOC1, THOC6, THOP1, THRAP3, THUMPD1, TIGD6,
TIMM13, TIMM21, TIMM44, TMED10, TMEM108, TMEM114, TMEM116, TMEM126B, TMEM127, TMEM131, TMEM147, TMEM170A, TMEM175, TMEM192, TMEM198, TMEM203, TMEM208, TMEM232, TMEM237, TMEM39A, TMEM42, TMEM9B, TMTC3, TNFAIP3, TNKS2,
TNPO2, TOGARAM1, TOM1, TOMM6, TOMM7, TOP3A, TPD52L2, TPP1, TPR, TPT1, TRAK2, TRAPPC2L, TRAPPC3, TRAPPC5, TRAPPC6A, TRAPPC8, TRIAP1, TRIP6, TRMT10A, TRMT10C, TRMT2A, TRMT44, TRMT5, TRMT61A, TRMT61B,
TRUB1, TSC2, TSEN2, TSFM, TSN, TTI1, TTI2, TTLL11, TTLL4, TUBA1C, TUBE1, TUBGCP6, TUFM, TUG1, TXNL1, U2AF1, U2AF2, U2SURP, UBA52, UBAC1, UBAP2, UBAP2L, UBB, UBC, UBE2B,
UBE2Q1, UBE4A, UBN1, UBQLN1, UBR4, UBTD1, UBXN1, UBXN4, UCKL1, ULBP1, ULK3, UNK, UPP1, USP14, USP16, USP28, USP31, USP42, USP48, USP9X, UTP11, UTP15, UTP18, UTP25, UVRAG,
UVSSA, VAC14, VCPIP1, VCPKMT, VGF, VIM, VMA12, VPS11, VPS16, VPS18, VPS26A, VPS33A, VPS37A, VPS41, VPS4B, VPS50, VPS8, WASHC2A, WASHC2C, WASHC2EP, WASHC5, WBP2, WDR17, WDR18, WDR4,
WDR43, WDR53, WDR6, WDR62, WDR7, WDR74, WDR75, WDR90, WFDC3, WWP2, XAB2, XKR9, XPNPEP3, XPO4, XRN1, YARS1, YBX1, YIPF2, YTHDF1, ZBED3, ZBED6, ZBTB40, ZC3H10, ZC3H11A, ZC3H18,
ZC3H3, ZC3H4, ZCCHC9, ZCRB1, ZEB1, ZEB1-AS1, ZFAND2A, ZFAND3, ZFP36L1, ZFP64, ZFP91, ZFP91-CNTF, ZFPL1, ZFTRAF1, ZFY, ZFYVE26, ZFYVE28, ZIC1, ZIK1, ZMAT2, ZMYM6, ZMYND12, ZNF133, ZNF140, ZNF143,
ZNF180, ZNF181, ZNF2, ZNF207, ZNF219, ZNF26, ZNF268, ZNF292, ZNF318, ZNF331, ZNF337, ZNF367, ZNF426, ZNF436, ZNF444, ZNF460, ZNF503, ZNF503-AS2, ZNF507, ZNF554, ZNF576, ZNF577, ZNF593, ZNF614, ZNF628,
ZNF706, ZNF721, ZNF76, ZNF767P, ZNF775, ZNF778, ZNF783, ZNF789, ZNF79, ZNF805, ZNF814, ZNF815P, ZNF84, ZNF862, ZNHIT2, ZNHIT6, ZZZ3
